Organism: Aspergillus nidulans FGSC A4
Source: Gene Ontology annotations
Aspect: molecular function
Evidence codes: IBA biological aspect of ancestor; IEA electronic annotation

Genes annotated directly (3):
- ANIA_07289 (twinfilin): enables, IBA
- pfy1 (profilin): enables, IBA; IEA
- ANIA_11104 (WASP family protein): enables, IEA

GO term: actin monomer binding
Binding to monomeric actin, also known as G-actin.
Identifier: GO:0003785
Synonyms: G actin binding
Parent terms: is a actin binding
